Organism: Danio rerio
Source: Gene Ontology annotations
Aspect: biological process
Evidence codes: IBA biological aspect of ancestor

Genes annotated directly (2):
- sesn3 (sestrin 3): involved in, IBA
- sesn4 (sestrin 4): involved in, IBA

GO term: cellular response to L-leucine
Any process that results in a change in state or activity of a cell (in terms of movement, secretion, enzyme production, gene expression, etc.) as a result of a L-leucine stimulus.
Identifier: GO:0071233
Parent terms: is a response to L-leucine; is a cellular response to amino acid stimulus; is a cellular response to nitrogen compound; is a cellular response to oxygen-containing compound
